microRNA set: vascular endothelial growth factor receptor signaling pathway
Species: Homo sapiens
Database: miEAA, miRPathDB GO Biological process mature

microRNAs (23):
- hsa-miR-101-3p
- hsa-miR-107
- hsa-miR-124-3p
- hsa-miR-126-3p
- hsa-miR-133b
- hsa-miR-135a-5p
- hsa-miR-138-5p
- hsa-miR-146a-5p
- hsa-miR-148a-3p
- hsa-miR-155-5p
- hsa-miR-195-5p
- hsa-miR-199a-5p
- hsa-miR-200b-3p
- hsa-miR-200c-3p
- hsa-miR-204-5p
- hsa-miR-205-5p
- hsa-miR-224-5p
- hsa-miR-296-5p
- hsa-miR-31-5p
- hsa-miR-34c-5p
- hsa-miR-378a-3p
- hsa-miR-429
- hsa-miR-625-3p
